# chemical compound accumulation: decreased ((1->6)-beta-D-glucan)

Organism: Candida albicans SC5314
Source: Candida Genome Database phenotype annotations

Genes whose perturbation gives this phenotype (6):
- KRE9 (Kre9p): null, homozygous diploid, classical genetics, decreased cell wall beta-1,6-glucan PMID:9707560
- SMI1 (Smi1p): null, homozygous diploid, classical genetics, 40% decrease in cell wall beta-1,3 glucan - the decrease in cell wall beta-1,3 glucan is consistent  PMID:21666076
- KRE5 (Kre5p): null, homozygous diploid, classical genetics, decreased cell wall beta-1,6-glucan PMID:15590817
- GSC1 (1,3-beta-glucan synthase): null, heterozygous diploid, classical genetics, decreased cell wall beta-1,6-glucan PMID:9209021
- KRE6 (beta-glucan synthesis-associated protein): null, heterozygous diploid, classical genetics, decreased alkali-insoluble cell wall beta-1,6-glucan PMID:9079924
- BIG1 (Big1p): null, homozygous diploid, classical genetics, decreased cell wall beta-1,6-glucan PMID:16552067

Parent terms: is a chemical compound accumulation: decreased
